Gene set: PMC11040904__F7
Species: Homo sapiens
Database: Harmonizome dataset PFOCR Pathway Figure Associations 2024
Description: Posttranslational modification of PD-1 (Pathway Figure Optical Character Recognition, )
Study: PMC11040904
Link: https://pfocr.wikipathways.org/figures/PMC11040904__F7.html
Set type: pathway
Association: protein-pathway associations extracted from figures in published literature
Measurement: association by literature curation

Genes (7):
FBXO38, LCK, USP5, FUT8, CISH, MDM2, EIF4E
